Organism: Mus musculus
Source: miEAA, miRPathDB GO Biological process mature

microRNAs (1):
- mmu-miR-503-5p

microRNA set: regulation of apoptotic signaling pathway
